GWAS Catalog SNP-Phenotype Associations
Organism: Homo sapiens
Source: Harmonizome
SNP-phenotype association p-values curated from published GWAS

## Exfoliation glaucoma or exfoliation syndrome
Genes: LOXL1, TBC1D21

## Cerebrospinal P-tau181p levels
Genes: UPP2, UNC5C

## Mean forced vital capacity from 2 exams
disease cluster belonging to disease group cardiovascular (Genetic Association Database)
Genes: COL1A2

## Vitiligo (non-segmental)
Genes: RPGRIP1L

## Apolipoprotein Levels
Genes: APOC1, DOCK1

## Cardiac hypertrophy
an increase in size of the cardiac tissue, not due to increased cell number (Mammalian Phenotype Ontology, MP_0001625)
Genes: COL17A1, ESRRG, RAF1, FGF1, LINC01205, PHF11

## Left ventricular mass
disease cluster belonging to disease group cardiovascular (Genetic Association Database)
Genes: CD36

## Heart rate variability traits
disease cluster belonging to disease group cardiovascular (Genetic Association Database)
Genes: RBPMS, DCLK1

## Alcoholism (alcohol dependence factor score)
Genes: MBNL2, ANKS1A

## Lung function (forced expiratory volume in 1 second)
Genes: ARHGEF38, MYBPC1, PSD3, CERKL, C3orf49, ETV6

## Waist circumference and related phenotypes
disease cluster belonging to disease group metabolic (Genetic Association Database)
Genes: GCKR

## Age-related macular degeneration (extreme sampling)
Genes: ARMS2, CFH

## Central corneal thickness
A measure of the corneal thickness (CCT). This can be measured by contact e.g. ultrasound, confocal microscpy or non contact methods e.g. biometry. Reduced central corneal thickness is used as an indicator for glaucoma. (Experimental Factor Ontology, EFO_0005213)
Genes: LOC100289058, LOC100506532, COL5A1

## Femoral neck bone geometry and menarche (age at onset)
Genes: NRCAM

## Response to radiotherapy in prostate cancer (toxicity)
Genes: TANC1

## Liver enzyme levels (aspartate transaminase)
Genes: CELF2, GOT1, ST6GALNAC3, ADAMTS9, THSD7B, ROBO1

## Urinary uromodulin levels
Genes: PDILT, MARCHF1

## Lung cancer-asbestos exposure interaction
Genes: LOC101927960

## Retinopathy in non-diabetics
Genes: TENM4, KLHL22, HDAC9

## Optic nerve measurement (rim area)
Genes: TSHR, PEX14, MYH9

## Job-related exhaustion
Genes: UST

## Other erythrocyte phenotypes
disease cluster belonging to disease group hematological (Genetic Association Database)
Genes: SPTA1, ZAN

## Paclitaxel-induced neuropathy
Genes: LIMK2, DPH6-DT, CD9, TRIO

## Cataracts in type 2 diabetes
Genes: PPARD, CCDC102A

## Hodgkin's lymphoma
A lymphoma that is marked by the presence of a type of cell called the Reed-Sternberg cell. (Human Disease Ontology, DOID_8567)
Genes: EOMES, TCF3, IL13, PVT1, CLSTN2, GATA3

## Type 2 diabetes and other traits
disease cluster belonging to disease group metabolic (Genetic Association Database)
Genes: TCF7L2, CDKAL1, WFS1, SLC30A8

## Hearing impairment
A decreased magnitude of the sensory perception of sound. (Human Phenotype Ontology, HP_0000365)
Genes: PTPRK

## Digestive system disease (Barrett's esophagus and esophageal adenocarcinoma combined)
Genes: CRTC1, BARX1, ALDH1A2

## Recombination rate (males)
disease cluster belonging to disease group other (Genetic Association Database)
Genes: RNF212

## Drug-induced liver injury (amoxicillin-clavulanate)
Genes: HLA-DQB1

